Organism: Homo sapiens
Source: miEAA, NPInter mature

microRNAs (3):
- hsa-miR-127-5p
- hsa-miR-500b-5p
- hsa-miR-362-5p

microRNA set: AC092620.2
